Organism: Homo sapiens
Source: Enrichr library PFOCR Pathways 2023
Set type: genes read from a pathway figure of a published paper
Resource: https://pfocr.wikipathways.org/

Genes (24):
CASP6, BCL2, BID, FADD, DIABLO, HTRA2, CASP8, TNFSF10, TNF, BCL2L1, APAF1, TNFRSF10A, DCC, TNFRSF10B, BAK1, FASLG, TNFRSF1A, CASP7, BAX, CASP10, CASP9, CYCS, FAS, CASP3

Set: PMC6796845 F2
Study: PMC6796845
